Gene set: pattern protein expression variant WBPhenotype:0001408
Species: Caenorhabditis elegans
Database: WormEnrichr library RNAi Phenotypes WormBase 2018
Set type: genes associated with a phenotype

Genes (28):
- ama-1 (DNA-directed RNA polymerase II subunit RPB1)
- apr-1 (Adenomatous polyposis coli protein;Adenomatous polyposis coli protein-related protein 1)
- bli-3 (Dual oxidase 1)
- chc-1 (putative clathrin heavy chain 1)
- copb-1 (Coatomer subunit beta)
- copb-2 (putative coatomer subunit beta')
- copz-1 (putative coatomer subunit zeta)
- dpy-7 (Cuticle collagen dpy-7)
- duox-2 (NAD(P)H oxidase (H2O2-forming))
- ima-3 (Importin subunit alpha-3)
- ina-1 (Integrin alpha ina-1)
- let-413 (PDZ domain-containing protein;Protein Scribble homolog let-413)
- mig-5 (Segment polarity protein dishevelled homolog mig-5)
- pat-3 (Integrin beta pat-3)
- rab-7 (Ras-related protein Rab-7a)
- ran-1 (GTP-binding nuclear protein ran-1)
- ran-3 (Regulator of chromosome condensation)
- ran-5 (RanBD1 domain-containing protein)
- sec-23 (Protein transport protein SEC23)
- sec-24.1 (Protein transport protein Sec24C)
- snap-29 (Soluble NSF attachment protein 29)
- spd-5 (Spindle-defective protein 5)
- tln-1 (FERM domain-containing protein;I/LWEQ domain-containing protein;Talin central domain-containing protein)
- tpst-1 (Protein-tyrosine sulfotransferase A)
- xpo-1 (Exportin-1 C-terminal domain-containing protein;Importin N-terminal domain-containing protein)
- ZK742.3 (NADH:flavin oxidoreductase/NADH oxidase N-terminal domain-containing protein)
- ZK742.4 (NADH:flavin oxidoreductase/NADH oxidase N-terminal domain-containing protein)
- ZK742.6 (uncharacterized protein)
